Organism: Homo sapiens
Source: CellMarker 2.0
Tissue: Liver
Condition: normal

Marker genes (4):
- CD27 (CD27 molecule): experiment (PMID 33248023)
- IgD: experiment (PMID 33248023)
- MME (membrane metalloendopeptidase): reported as CD10; experiment (PMID 33248023)
- CD19 (CD19 molecule): experiment (PMID 33248023)

Cell type: Memory CD27- B cell, Liver
Papers: Liver Immune Profiling Reveals Pathogenesisand Therapeutics for Biliary Atresia. Cell 2020 (PMID 33248023)
